# ZC3H11A (zinc finger CCCH-type containing 11A)

Organism: Homo sapiens
Source: TransmiR v3, ChIP-seq

Level 1: binding at a predicted promoter (4):
- hsa-mir-12136
- hsa-mir-4506
- hsa-mir-4727
- hsa-mir-6851

Level 2: binding at a promoter supported by high-throughput data (2):
hsa-mir-4461, hsa-mir-4485
